# SP6 (Sp6 transcription factor)

Organism: Homo sapiens
Source: ChEA3 tissue library, prostate
Content: genes co-expressed with the factor in samples of this tissue

Co-expressed genes (300):
KCNK1, CXCL16, ST14, SLC35A2, TICAM1, SDCBP2, CRB3, OVOL1, HK2, XKRX, SPINT1, PKP3, ZXDB, KRT23, EGLN3, HACD2, TMBIM1, TALDO1, RHOV, RAB11FIP1, TJP3, PANX2, FA2H, ARC, ASS1,
VGLL1, CLDN4, SPIN4, HCCS, RPL39P5, DUOXA1, CHST2, B4GALT5, TBKBP1, RHCG, NECTIN4, PTPRH, MSX2, TMEM164, UBALD2, MTMR1, IPPK, SLC6A8, DEFB1, RP11-314N13.10, EPHX3, CTD-2576F9.1, SLC35C1, WNT7B, DUOX2,
EVPL, OSER1, RAPGEFL1, JUP, GRB7, CA12, NR1D1, EOLA2, GABRR2, MYH14, AC011513.3, TMEM45B, TM2D2, PRICKLE3, RASSF7, GCOM1, RIOK3, SPATA2, TMPRSS4, MYZAP, B3GNT8, DUOXA2, GPX2, DEDD2, PPP2R5B,
NSDHL, KRT17P2, CH17-431G21.1, TMEM9B, FRMD8, KRT17P1, TMEM63B, GID8, ZXDA, HCG4B, RAB5IF, MAP1LC3B2, GRHL3, RIPK4, SRP68, CACNB1, TTC9, PPP4R4, MAP2K3, CAPN14, HLA-G, PGLYRP3, PLAT, OSBP, UQCC4,
ADAM8, APEX2, WFDC5, ADGRF4, TGM5, ZNF750, CEACAM5, B4GALNT3, IER5, BTG1, GNA15, PLEKHF1, APOBEC3B, KRT19P1, VEGFD, CYP4F12, KCTD5, TVP23C-CDRT4, TLCD3A, SLPI, CSTB, TRABD, ISX, RPS4XP11, LPCAT4,
PRSS22, NOX1, RABGGTA, TGM1, PEX12, FOXI2, TRIM16, XXBAC-BPG246D15.9, KRT16P3, ZDHHC5, CRYBG2, PGK1, SGPP2, CHMP4B, PJA1, CLDN7, OVOL2, AC234582.2, USPL1, JPH1, FPR3, LDAF1, EIF3D, TMX2, DLG2,
DUSP2, MUC20P1, SOWAHB, CLCA4, ESRRA, RNASE7, OAS1, CNOT8, DAPL1, STX3, TPPP3, TPSP2, ARRDC2, VDR, CRYBA4, GJB4, NKRF, DPP3, YTHDF1, EIF4A3, IKBKG, PIK3IP1, IRF6, TFAP2C, COASY,
CXCL17, PSMD13, R3HDM4, NOMO2, KISS1R, RNF39, GMEB2, NCCRP1, CYP2AB1P, RP11-561C5.4, CEACAM7, ZNF408, ATG4D, XPO6, PSMD3, SMG8, SRSF2, KRT78, TRIM31, EMC6, SLC10A3, PRR5-ARHGAP8, NIBAN2, ABHD4, AC015688.3,
LAS1L, AMN, CEACAM6, FTH1P7, CDKN2D, MAP3K9, DDA1, LRRC8A, UBE2Z, SCO2, PADI1, TSPO, CNNM4, EPS8L1, CYP24A1, FUT3, MAGEB17, CDK5R1, ZCCHC3, GLO1, EEF1A1P6, TSPAN17, HCG4P11, RAB5C, MIF,
PARP4, ALOX12, USP9YP19, PRELID3B, SLC66A2, OFD1P10Y, RP13-104F24.3, ADM, SURF4, CKMT1B, TNK1, SCNN1B, WFDC2, AAMP, SULT2B1, CDR2L, B3GNT3, PSMA1, ETV4, AC007322.7, RPSAP20, SDF2, DNAJA1, AFG2B, SPACA4,
SPRR3, DUSP5, SH3BP1, TSSC4, EFNB1, RTCB, ALS2CL, UBAP1, BBC3, KRT13, SLC35B1, RNF113A, SYS1, ELF3, CBLN3, OFD1P9Y, KRT4, SLC61A1, IGFBP3, NAA20, UGT2B11, TYMP, EEIG1, ILRUN, ZMYND15,
TBC1D25, ZDHHC9, TACSTD2, TRIM25, REEP4, AC069513.1, SLC20A2, TOMM34, BYSL, GALNT5, CKMT1A, C9orf43, ZNF823, GRPEL1, CCND3, PRRG1, PIM1, PRYP3, F11R, PLAA, XKRYP4, XKRYP5, ST8SIA2, RP13-347D8.1, MTCO3P22
